thioesterase binding
Bos taurus, Gene Ontology annotations

Binding to a thioesterase.

Identifier: GO:0031996
Synonyms: thiolesterase binding
Parent terms: is a enzyme binding
Aspect: molecular function
Evidence codes: IEA electronic annotation

Genes annotated directly: enables, IEA (6):
ADRA2A, ARF6, HAUS7, RAC1, TRAF2, TRAF5
